specifically
Homo sapiens, Harmonizome dataset GeneRIF Biological Term Annotations

Set type: biological term
Association: gene-biological term associations from literature-supported statements describing functions of genes
Measurement: association by literature curation

Genes (1420):
HTR7, RHOG, CD1D, KLHL12, MLH1, BAP1, FAIM, NPC1L1, COL5A1, DMP1, CD36, DRD3, RASSF1, PLAUR, KPNA2, GH2, YBX1, PLEKHG4, PRKAB1, INS, PPARD, CDK4, ITPR3, COPS5, STIP1,
MIR203A, GRK4, NONO, IGFBP1, GZMB, ZEB2, EPM2A, LST1, NFATC3, EGLN1, CEACAM1, CXCR5, RAB7A, NPM1, HERC2, RNF20, ULBP3, ATM, SCARB1, MCL1, PSIP1, PDE4A, MTRF1L, MSX2, SF3B1,
EP300, MSLN, NMT1, KCNC3, CDKN1B, ZC3HAV1, MDM2, BANF1, HOXA9, DNAJB1, RCOR1, DUSP1, SP140, PRKCD, RUFY1, KLRC2, PTGIR, DHRS2, F5, ABCA1, AMBP, BIRC5, APOA1, ITGAX, FGA,
SLC34A2, MAP3K7, CRMP1, MIR375, ABCC6, FAS, MPG, INSR, ALDH1A1, CFLAR, B3GAT1, CCR3, MMP2, AR, BCL3, PPP1R7, F2RL1, CUL4B, HDAC7, CENPA, BID, HSD17B10, FANCM, MYOC, ORAI3,
IL6, SLC6A2, PURA, DLX5, MIR152, MIR223, AP1G2, ASGR1, SF3B4, DAB2, ARHGEF7, HGF, EPB41L2, WIPF1, CLN5, TNNI3K, ULBP1, CBL, TCP10L, GOPC, NUP98, PNRC1, ADRB2, HS3ST4, NOSIP,
F2RL2, ITGB1, GADD45B, DPPA5, SELENOP, SYTL4, ITGB3, SH3BP4, GRB7, HLA-B, FPR2, PIK3CD, CADM4, POMC, RB1, GBP1, SLC2A8, MAD2L1BP, XPC, HLA-G, NLRP3, GPR50, PEX13, IGHV1-69, TRD,
KIT, SLC4A4, NAA50, HTRA1, ATF3, PLEKHG2, CDCA7L, IL17A, CENPS, H2AZ1, ARL13B, RECQL4, CCN2, HSP90B1, TRIB3, ITSN2, PRMT8, SPINK1, SNAI1, FGL2, HNRNPC, H3C14, HAX1, HERPUD1, TRIM63,
WNT4, NCOA3, FDFT1, RAB11B, TOP2B, ZFX, CD24, CYP1A1, P2RX7, BTRC, WRN, TNFSF15, AQP4, GRP, PUDP, MICB, PAK6, HEXIM1, HNRNPA1, GDF2, FAF1, CDX2, ACO1, CAV3, FXN,
UFD1, MMP9, LETM1, MIR17, TXNRD1, WWP1, FGB, LAMA4, KDM6A, KCNH1, HNRNPU, DISC1, PELP1, SPINT1, CHMP5, RHOB, BCL6, SCRIB, ANKRD54, DNAJC5, BAG6, CD34, PTPN14, ZNF750, KLF6,
MAPK3, CAPN10, PSME3, GRIA4, EIF1AX, BRCA1, NUDT18, FYN, PDCD6IP, RAC1, CEP162, TIMP1, TRAP1, PIAS1, RILP, GNAQ, PPARGC1A, SLC29A1, PPP4R3B, IL31, CCND3, PLEKHM1, MAPK8, BIRC2, HDAC1,
NPPB, EIF4E, RNF8, GATA1, PREB, NOX1, ARID1B, CSNK2A1, ERLEC1, PRKCE, CTNNA1, BNIP3, TGFBR1, CHUK, KIF16B, TOPBP1, SLC16A4, ASF1A, PAK1, S100A10, ABCB11, OPTN, STAT5A, FGFR1, CHD7,
SRSF1, PRKCH, ABHD5, RAD21, CD28, TYK2, CD4, TARP, CLTRN, PPP2R5D, RUNX1, APOBEC3G, UCHL1, EGLN3, TUBB, BMP10, TSHR, GNG2, TLR9, MELK, LINC00273, CDK9, EGFR, CR1, MT-TM,
CBLL2, ITGA4, RAB6B, NFKBIZ, PRKCB, IL23A, IGFBP2, ST13P4, TRAF6, PPIE, SLC22A11, SLC8A2, PRDM1, RUBCN, DDB1, EGR1, SMAP1, GSTT1, KRT18, MLH3, KCNQ1, PRKCZ, NPY, HLA-E, LMNA,
RAB13, NUCLEOLIN, ZBTB7A, IKBKG, DRD1, KEAP1, TCF7L2, AQP7, SLC6A4, NXNL1, PGRMC1, SMYD2, FMR1, CHMP3, MEG3, APC, GRIN1, CLIP2, IL10, SCYL1, S100A6, MMP3, SP3, KLF11, ANGPT2,
CTSS, MYO1C, CFAP91, BIRC3, PIF1, PMS2, PTBP1, GRIN2D, NR1H3, IL1B, SLCO1B3, CCAT1, DNAJC2, MSX1, YWHAE, STAT4, CXCL12, YWHAQ, TP53, ITGA2, FMNL1, GLB1, GABBR1, KLK3, MIS18BP1,
MAML2, ERCC1, PLSCR4, TRDMT1, MYCBP, CLCN3, BIRC7, ABCB1, CFTR, MAGED4, MIR338, EDEM1, RHOC, RAB6A, SNCA, CMTM2, TERC, S1PR4, VPS53, GP6, SYTL2, CHMP4C, MTSS1, TLK1, CABP1,
ADAMTS13, CNR1, CUL4A, KPNB1, TRIM33, ANXA2, ACAT1, MRE11, PIP4K2A, EED, PARP1, PTEN, SIRT1, SIRPA, KCNJ2, SMN2, CLN3, CENPB, SLC2A4, PDPK1, RTN1, PFKFB3, COLEC12, MLANA, RALB,
EDN3, DSG2, SUPT20H, EGFL7, CSTF2T, CHRFAM7A, PSEN1, TEX11, MARK2, MMP1, GSK3B, OS9, CHEK1, LCN1, CD14, PARK7, SLC4A1, HLA-A, ARID3A, CLCN5, DYNLRB1, THY1, PTHLH, KRT73, GH1,
CDK5, VCP, LPCAT3, FBN1, PPP1R3A, SMARCA4, MIR22, TEKT1, ZBTB33, ASH1L, ID2, SLC2A2, GJB6, CTSD, PRKACA, FBXL7, ERVV-1, HNRNPL, CBX1, PRPH, TBK1, UBE3C, CAMK2D, KAT2B, HDAC3,
CADM1, HBA1, SASS6, FANCI, GABRB3, SMAD3, PPP2R2A, NME2, MIR26B, CTNNBIP1, PRKCG, MITF, PLA2G7, BACE1, LAT, XPO1, MRPS12, PCLO, OXSR1, CASP10, BAIAP3, TNFRSF1A, ORC1, PHB2, ASCL1,
NOD1, CERS6, AGT, MSH5, AKT2, PROCR, EIF3G, COMMD1, WIF1, VPS41, APOBEC3F, FAM111A, HTR6, PPARA, MIR34A, USP7, NCOA2, OCLN, PLSCR1, KAT2A, PRODH2, ITGA5, AMD1, EIF2AK1, CDCA2,
C5AR1, FAM163A, CD69, UBE2G2, CHST2, SUV39H1, MIRLET7A3, TLR2, MIR31, RAC2, ECHS1, MAPT, DAGLA, PLCB1, GP1BA, RRAS, KRAS, AMFR, NRF1, GSTA4, SLC25A1, EPAS1, EZH2, PTGS2, IRF6,
DSC2, CST3, RGS16, CYP19A1, MYC, CYP3A5, SMAD7, RYBP, REX1BD, PRP4K, CDKN2B, PRMT6, LRAT, PDGFRB, MBD2, BCL2L1, POLM, MIR9-3, ASIC1, ANXA1, MGAT5B, PPP2CA, CLEC9A, CKB, MAPDA,
TF, GRB2, ADA, ATP2A2, VAV2, IRF7, SYTL1, DERL1, IL2RA, ANXA5, LYPD6, MAOB, ACE, IL36RN, EGF, EXPH5, ANOS1, SURF1, BMP1, CEP76, LCP2, TLL1, SAA1, ZFP36, NOX4,
YES1, MZT2A, DCN, ELAVL1, IL2, RBL2, PRDX2, NPTX2, ISG20L2, THBS1, PTPN2, NOS1, OXCT1, DOCK2, PAX8, CUL3, PRDX5, DNMT3A, NOLC1, APP, CCNB1, SPI1, TNFRSF11B, ADCYAP1, NR5A1,
CALU, CCL13, POLB, CA3, TIRAP, IL27, TNNC1, ITPR1, TERF1, ST14, CRELD1, CCNB2, SELENOS, HSH2D, SLC29A4, LRP1, PIK3CA, ACTN3, NR1I2, HIF1A, PRKAA1, ITGA2B, KCNH2, NEWENTRY, RPS19,
RAPGEF3, KRT8, PDGFRA, KAT6B, SCAPER, RNF135, CEP350, CTF1, SFTPC, NOS2, KIRREL1, AP2A2, SRSF10, SYNCRIP, CYLD, HTR2A, STAT3, CHMP4B, TRIM5, CDC25B, LY9, AGO3, CRB2, ATXN3, SPARCL1,
PPP4C, AICDA, MB, RELA, SRXN1, ZNF224, IRF1, SDC4, ARHGEF10L, HSPB1, CALR, CD40LG, AREG, PINK1, SHC1, IL12B, DTNA, RPRD1A, CTTN, SYTL3, PABPC1, APOE, ADGRL3, TFAP2B, IHH,
TIA1, NRAS, ALCAM, SKIL, DRD2, RCN1, AKAP13, CXCR4, PACSIN3, TLK2, PIK3CG, RUNX3, RBFOX1, KIR2DL4, ADAR, LGALSL, CDH1, TNFRSF13C, TNFRSF1B, NPHS1, POLK, BMP4, HBB, TDG, FANK1,
STX16, GAREM1, DCP2, PLAT, HTT, IFIH1, LEF1, VWF, CDC37, PLCB3, CHMP2A, HAVCR1, CXCR3, CPSF6, PRKD1, RUNX2, HTR1A, TNFRSF10B, APOH, PTPRZ1, CDC42, CCK, FLT3, USP15, DACT1,
ERBB4, HNF1B, CLCN2, BANK1, CASP6, TIAM2, MT-CO3, ING4, MTA1, PCDH10, NCR3, TOP1, PON2, TNS2, HMGB1, GTF2I, DYRK1A, FCGR2A, F3, MIR133B, FHL1, GP2, MSH6, RAB31, S1PR2,
SLC8A3, SHH, AHR, RPS6KA4, SPAST, MYD88, IQSEC3, ELANE, CCND1, LONP1, SLC35B3, CCNT1, RAVER1, SGK1, MIR34B, C19orf33, NTHL1, RTN4, CCN3, ADCY2, PRODH, BEST4, ZMYND11, CREBBP, MIR221,
RELB, MSR1, IL27RA, EIF3K, SOD1, ADRA1D, CD163, GABRR3, MUC5B, PLAU, CXCL10, ING1, DCTN1, APOA5, IFNG, CDX1, MTHFR, NDRG4, UHRF1, TNF, CD200, HSPA1A, VCX3A, FOLR2, PPARG,
RNU12-2P, BCL9, H2AX, PPP4R2, MAPK1, VEGFA, TLR3, ZAP70, NCR2, ZYX, NUMB, CD59, HJV, BDNF, SEC24A, RNASE2, TNFRSF11A, BUB1, NCSTN, E2F1, FGF3, DEFA1, MLPH, JUN, SGK3,
FADS1, HLA-DPB1, RAD52, VPS35, MAVS, AUP1, SEC24C, UTRN, CNGA3, UNG, TP53BP1, ADGRG1, WFS1, USP6, MIR145, ERI1, SPRY2, GAD2, XBP1, ATP7B, DLG2, VPS4A, PTPN11, LAIR1, COL7A1,
BPIFA1, KHDRBS1, NPLOC4, CSF2, CSK, JUP, KLHDC7B, SCN9A, RICTOR, CDK5R1, MIR150, NCK1, NFKB1, DCAF1, VCAN, MMP7, NRBP1, SLC22A13, MYO6, RGS2, OIP5, GABRA1, HSPD1, PTMA, AP3B1,
IL18, IGDCC4, PARN, NME1, BEST1, LEP, POLR2A, HOMER3, ACVR2A, PIN1, MECP2, TET1, TNFRSF8, MBL2, TKFC, PTGER4, RBFOX2, EGR2, AATF, CTSB, AIMP2, FN1, MBD1, SYTL5, FIP1L1,
LVRN, MAD2L1, SPARC, PROM1, IL33R, CCNA2, NPHS2, HSPB2, DDX1, BEST2, TNFRSF10A, LMX1B, RANBP2, BRD4, BRCA2, HDAC2, IL6ST, ESR2, SLC41A1, NUP62, ICAM1, CTXN3, GRM7, FBXW7, CHRM4,
H3-4, HPGD, NCF2, PML, NFIX, RAMP3, TNNI3, GLUD1, GDF15, PPP1CA, AMY2A, CD81, BMPR1A, PLK1, CDK2, CCP110, EIF3F, NF1, NFKB2, FASTKD4, NFKBIA, PHF8, MAD1L1, LAX1, NOP53,
CSTB, HSPA5, CAV1, PNKP, MIR18A, MTHFD1L, SRC, NELFCD, CNDP1, OPRM1, MOG, CASP9, MIR197, LTBP2, TSG101, KCTD15, SNCB, OPRD1, MIR200B, RPS6KB1, PRKN, OAS1, NOS3, VCAM1, AGO2,
RANBP9, EMD, HIF3A, TGM2, FBXO32, CIITA, CD2, CNTN1, PDE12, CRP, IL11, ZBTB7B, ADORA1, LTBP1, AXIN2, INPP5D, PXN, SERPINF1, GPC3, HBEGF, GNA11, MUC1, TUT1, MUC5AC, LAMC1,
NRG1, CCL3, TTR, ORAI1, MIF, SNCAIP, CTSG, BRAF, MAP3K20, CCN1, ITGB4, APOC1, FANCC, SPHK1, IGF1, NEDD9, RARRES2, PCBP2, CCL2, PTPRT, RIPK1, PTH1R, HMGB2, VRK2, MDK,
LIG1, MUC2, SIGMAR1, STARD5, DMBT1, PSENEN, HNRNPM, DHX36, RAB11FIP5, BCL2, ETV6, SFPQ, STAB2, ENG, PCNT, XIAP, LTF, MAPK9, ADRA1B, PEBP4, EI24, IL33, LRP6, CCL21, ENPP2,
SYT2, PRLR, SLCO1B1, IL32, ERCC6, DRD4, IFIT2, UBE2A, SLC2A11, MRTFA, ESR1, GHRL, AVP, UBC, PALB2, LDLR, TEX14, PRKRA, CD209, KDR, GPR32, ARHGEF25, TGFB1, TRAF3, RHOA,
TPH1, MET, HSPA1B, CD19, NOTCH2, SMG6, DOCK9, FGG, IGF2R, MTF1, PHLPP1, FERMT1, PRMT1, GSTK1, DAG1, PPP3R2, EIF4G1, GABRA2, RAB25, GEMIN5, TAPBP, HGFAC, GNB1, IFNB1, PDIA3,
NAT2, TP73, TNFSF11, ATR, KIF24, TEX55, RBL1, TLR4, GRM1, SCNN1A, CD86, FEV, TNFRSF9, TERT, GNAI2, ITGB3BP, CAPN1, ABCG4, CAPN2, G0S2, FLNA, CASP7, CP, FLOT1, MIR10A,
CASP1, PTTG1, FUS, PER3, HMOX1, CCR5, SMAD4, BST2, RAB37, SERPINA3, CRYGC, DNAJB4, DYSF, TUBA1B, RAP1GDS1, NCS1, AURKB, MCM9, RNF111, PCA3, ARF1, CDK1, HSPA7, THEM5, RARB,
HNRNPK, NKX2-5, MIR210, JADE1, VEGFC, FGFR2, ABCC2, ALKBH2, PIWIL1, MSTN, PPP2R5C, VAMP3, MAF1, MED23, TRAF2, RAB4A, TRAF5, BCL2A1, GBA1, F2R, ETFBKMT, CETP, DHX32, SHBG, MIR26A1,
RPS6KA5, CCHCR1, LOX, ABCB4, KAT7, CD44, TRPM6, PTK7, GPER1, PTP4A3, C3, PTN, LAIR2, GPR17, MIS18A, CHRM2, CDC20, RACK1, FXYD2, CRYAA, RPS6KA1, TRPC4AP, QTRT1, AURKA, RIGI,
SLC25A27, APOA4, PRKCA, PKD1, SEC61A1, APEX1, PRKG1, SCNN1G, RFX1, PYGO1, CD82, GJB2, NEIL1, NPPA, CCL5, IFNGR1, FBH1, CYP1A2, MIR21, ANGPT1, MIR122, VPS28, MIR143, VHL, FRMD7,
NFATC1, TNFSF10, TRPM8, DNAJB13, P2RY12, JAK2, PKMYT1, MTA2, AIP, LINGO1, ITK, HVCN1, AKR1B10, ADAM17, MCOLN1, HSP90AA1, TFAP2A, CHMP4A, FHIT, XCL2, ARHGEF11, FGF7, SNRPA, AHSP, BEST3,
FLI1, APOA2, BCL2L13, RASA1, CD40, SPIRE1, JUNB, NEDD8, SATB1, CD274, GINS1, STAU1, MTOR, TICAM2, CBX5, CRYAB, SYK, AFP, UGT1A4, CPTP, RORA, CSNK1A1, LDLRAP1, ODC1, RGS4,
HSPA4, DCAF7, SNU13, FKBP4, TRIM41, ANPEP, HDAC4, NAA10, CIP2A, NFE2L2, TRIM22, CDC6, MYBPC3, PATZ1, KRT74, RAB8A, FIGNL1, POLH, FOXP3, CAND2, GLRX5, RIN3, BAD, SLC39A2, CELF1,
NUDT21, ERBB2, VAMP7, TSC2, FLOT2, TRG, CAMSAP2, MAP2K1, CNGB3, CXCL3, HIP1R, DAXX, GABARAPL1, IL22, SLC6A3, HSP90AB1, MACROH2A1, OSBP, ITGAL, TP63, PTPN6, IL13RA2, PTCH1, MAPRE1, CCL4,
NDUFAF2, AIFM1, SLC30A8, SRY, TWIST1, GNB3, DR1, CAMK2A, STK11, ITGAV, EPO, BIN1, BMP2, NRL, SLC8A1, MIR124-1, F11R, MIR17HG, IGFBP3, CASP8, RPS16, ADIPOQ, FANCD2, CUX1, TSPYL2,
IKBKB, IL6R, HOXB7, PKD2, SETDB1, DKK3, LEPR, TGFBI, SP100, OXTR, CDKN2A, SERPINA1, CNTNAP2, SPINT2, TMSB10, HLA-DRB1, TAF15, GEN1, CLCA1, MBD4, MAPK14, RALA, MAOA, HS3ST2, CDT1,
CTNNB1, ADRA1A, NRP2, MIR155, AKT1, ULBP2, RARG, PRPH2, SOX2, RAD51, EWSR1, PTK2, NOD2, WSB1, TARDBP, UNC5B, HSPB8, HNRNPD, COMT, CYBB
